Transcription factor: JUN (Jun proto-oncogene, AP-1 transcription factor subunit)
Species: Homo sapiens
Database: ChEA3, GTEx co-expression library
Content: the 300 genes whose expression follows the factor's most closely across GTEx samples

Co-expressed genes (300):
ATF3, JUND, KLF6, IER2, FOS, DUSP1, ZFP36, EGR1, CCN1, ZFP36L1, PPP1R15A, JUNB, BHLHE40, SPRY1, ARHGAP29, SRSF3, DLL4, KLF2, MYCT1, FOSB, NFKBIZ, CD34, PML, NFIB, CX3CL1,
OLFML1, MAFF, ZNF548, MIDEAS, CCNL1, MMRN2, GARRE1, MEOX2, GNG11, SDE2, SOX17, EMCN, SNRK, HBEGF, HES1, IRF2BP2, TCIM, SLIT3, ZFP36L2, TM4SF1, TCF7L1, PEX11B, MAML2, KLF11, KMT2E,
SP3, GPC3, LHFPL6, NR4A1, ARRDC3, BMP2, NACC1, DIPK2B, TSHZ2, CDH5, DENND4C, EBF3, H3-3B, TNN, CSRNP1, PFDN6, ATF7, UTRN, ARL5B, CSNK1E, PDGFRL, PHF3, TIE1, NEDD9, CLEC14A,
PER1, RHOJ, HID1-AS1, LMNA, WNT11, ADGRL4, KCTD12, BTG1, LRIG3, SCAF8, HGSNAT, ARHGEF15, PKP4-AS1, VPS33A, ABCA10, SPICE1, ANKRD29, POP4, TUSC2, NF2, REM1, GSC, SPRED2, CXCL12, RASSF9,
ECSCR, FGD5, NRP1, DOCK6, DLC1, BTG2, ADCY4, PEAR1, RNF34, GON4L, H1-10, PLSCR4, ATP1A1-AS1, CLDN5, DDA1, CFD, FAM162B, TSPAN4, PLAC9, RNU4ATAC, MRPL28, AHR, EBF1, LIMA1, PLEKHH2,
CLEC1A, ACKR3, DDAH2, FKBP9, LDB2, SWAP70, TNXB, RAMP2, ARV1, SIAH1, CAV2, KIAA0232, ELP6, ISLR, CAVIN2, ANGPTL2, KLF4, TSLIG1, RASIP1, SH3D19, YKT6, ANAPC15, TTC1, COL15A1, NPHP3,
MYC, CLK1, TCF4, CTTNBP2NL, LEPROT, TXNL4A, SENP7, CYYR1, MEOX1, ECM2, CD93, PDGFRB, ELK3, C1QTNF5, VGLL4, EIF4E2, CHD6, CAPN10-DT, SPATA2, SNORD21, INO80D, ATXN7, LRRC32, NOSTRIN, APOLD1,
TCF7L2, RSRC2, TACR1, BHLHE40-AS1, CINP, RBMS2, SAV1, PLK2, DNAJC5, SEC24B, UBC, TBCC, BOC, ESAM, EID2, LIG4, SPRY2, SIK1, MXRA8, FGF10-AS1, PKM, GLI3, VEGFC, PLXND1, CPXM1,
AMOTL2, SMAD5, ARHGAP42, NAP1L4, ABCA9, DESI1, AGPAT3, PDGFB, UBE2L3, TTC28, EBF2, LRRC8C, ARL15, LUM, GSPT2, SOX4, GSK3A, ACCS, SLC12A4, PDPK1, DUSP6, SLC4A1AP, CYGB, HSPA12B, PRPF3,
MRPS17, SNORA27, MIEN1, ROBO4, SOCS3, CYBRD1, EFNB2, GATAD1, FGF10, METTL6, HTR1F, UBE2M, CLEC3B, SUN1, AGGF1, MKKS, SNTB2, LAMA3, NABP2, KDR, RPUSD3, ELP3, GADD45B, ASF1A, UHRF2,
PODN, ACOT8, TEX41, SOX7, BTRC, GSN, MRPS11, SNORA48, LINC02237, TANC1, ATXN3, AMN1, ACKR1, TIMP3, EGR2, SNX33, C2CD4B, GTF3C6, FAM241A, RBMS1, FAM124B, EGFL7, TRPS1, NAALADL2, PAWR,
RNF122, PLEKHG1, DDX47, DDIT3, ADRA2A, APOL3, CMC2, MAZ, FAM13A, DCUN1D3, SRSF4, FOXRED1, TAMALIN, RELA, RABIF, VAPB, OPA3, CCDC50, THOP1, SH3BP5L, MLST8, CHCHD1, FAM217B, THSD1, OLFML2B
